Experiment (factor, cell type, genome): TAL1 MELCELLLINE MM9
Species: Mus musculus (genes given as human orthologs)
Database: ChEA3, ENCODE ChIP-seq library
Content: genes bound by the factor in one ENCODE ChIP-seq experiment

Putative targets (1905):
A3GALT2, AACS, AASDH, AASDHPPT, ABCA3, ABCB10, ABCB4, ABCB6, ABCC4, ABCC5, ABCC6, ABCF2, ABCF3, ABCG4, ABHD15, ABHD16A, ABHD2, ABHD8, ABI3, ABL1, ABLIM3, ACAP3, ACBD5, ACHE, ACKR1,
ACOD1, ACP1, ACP5, ACSL1, ACSS1, ACTRT3, ACYP1, ADAM17, ADAM32, ADAM9, ADAMTS3, ADAT3, ADCK5, ADCY6, ADD1, ADGRG5, ADORA1, ADPRH, ADRB2, AFF1, AFF3, AFF4, AGAP3, AGBL5, AGFG2,
AGO1, AGPAT5, AGR2, AHCTF1, AHCYL1, AHCYL2, AHSA2P, AIFM2, AIRN, AK1, AK8, AKAP10, AKAP6, AKAP7, AKAP8L, AKNA, AKT1, ALAS2, ALDH18A1, ALDH4A1, ALDH8A1, ALDH9A1, ALG6, ALG9, ALKBH1,
ALOX5, ALOXE3, ALPK3, AMD1, AMD1P2, AMFR, ANG, ANGPTL4, ANKFY1, ANKRD26, ANKRD33B, ANKRD36, ANKRD55, ANKRD61, ANKZF1, ANO10, ANP32B, ANP32E, ANTKMT, ANXA2, AP1G2, AP1M2, AP2A1, AP2A2, AP5S1,
APBB1IP, APEH, APH1A, APLP2, APOBR, APOE, APPL2, AQP1, AQP3, AQP8, ARAP3, ARF5, ARHGAP21, ARHGAP25, ARHGAP4, ARHGDIA, ARHGDIB, ARHGDIG, ARHGEF1, ARHGEF11, ARHGEF12, ARHGEF25, ARHGEF40, ARID5A, ARIH1,
ARL4D, ARL6IP1, ARL8B, ARMC9, ARRB1, ARRB2, ARRDC3, ART4, ARTN, ASAP1, ASB1, ASB17, ASB6, ASF1A, ASIC4, ATE1, ATF1, ATG2A, ATG4B, ATG4D, ATG9A, ATMIN, ATP13A1, ATP13A3, ATP2A3,
ATP2B4, ATP2C1, ATP5IF1, ATP5MC1, ATP6V0A1, ATP6V0E1, ATP6V1E1, ATP7B, ATP8A1, ATP8B2, AVEN, AZIN1, B2M, B3GALT4, B3GNT3, B4GALNT1, B4GALT1, B4GALT3, B9D2, BABAM2, BACH1, BAG1, BAG2, BAK1, BAMBI,
BANP, BAZ1A, BAZ2A, BBS12, BCAS3, BCAT2, BCDIN3D, BCKDK, BCL2, BCL2L13, BCLAF1, BEX4, BFAR, BID, BLM, BLOC1S5, BLTP3A, BLVRB, BMPR2, BOLA3, BRAF, BRD2, BRD7, BRD9, BRMS1,
BRMS1L, BRWD3, BSDC1, BSG, BTAF1, BTBD19, BTC, BTG2, BTN1A1, BTNL10P, C12orf57, C1GALT1, C2CD2L, C3AR1, C8G, CABIN1, CABP1, CACNA1F, CACUL1, CALHM2, CALM2, CALR, CAMSAP2, CAMSAP3, CAMTA1,
CANX, CAP2, CAPG, CAPN1, CAPN10, CAPZA1, CAPZA2, CASP12, CASP3, CAT, CATSPER2, CBFA2T3, CBL, CCAR1, CCDC102A, CCDC107, CCDC117, CCDC137, CCDC157, CCDC171, CCDC22, CCDC63, CCDC77, CCDC97, CCL25,
CCND2, CCNE1, CCNI, CCNL1, CCR1, CCR3, CCRL2, CCT3, CCT6A, CD151, CD180, CD200R1, CD226, CD248, CD274, CD44, CD53, CD82, CDA, CDAN1, CDC14B, CDC25A, CDC42EP1, CDC42EP2, CDC42EP4,
CDC5L, CDC6, CDCP2, CDK20, CDK4, CDK5, CDK5RAP3, CDKN2AIP, CDR2, CELA1, CELF6, CENPA, CENPH, CENPT, CENPV, CEP350, CEP43, CEP55, CEP57, CEP70, CEP97, CERS2, CETN3, CFAP57, CHD1,
CHD9, CHEK2, CHMP5, CHN1, CHORDC1, CHP1, CHPF, CIAO1, CIAO2A, CIB1, CIC, CIMAP1B, CIRSR, CISH, CIT, CITED4, CIZ1, CKAP2L, CKS2, CLCA1, CLCA2, CLCN3, CLCN6, CLEC10A, CLEC12A,
CLEC4E, CLIC1, CLK3, CLK4, CLN3, CLN8, CLNS1A, CLPTM1, CLRN3, CLSTN3, CLUH, CLYBL, CMAS, CMTM6, CMTR1, CNDP2, CNNM4, CNR2, COG1, COLEC11, COMMD7, COMT, COMTD1, COQ6, COX16,
COX6A1, COX6C, CPA1, CPA3, CPNE7, CPOX, CPSF2, CPSF7, CPT1A, CRACR2A, CRAT, CREBBP, CREBZF, CREG1, CRIP2, CRISP1, CRK, CRLF3, CROCC, CRYBA4, CS, CSF2, CSF2RB, CSF2RBP1, CSGALNACT2,
CSK, CST7, CTBP1, CTDNEP1, CTRL, CTSB, CTSE, CTSW, CUEDC1, CUL4B, CWC27, CXCR4, CXXC1, CXXC5, CYB561D1, CYB5D1, CYB5R3, CYGB, CYP17A1, CYP4X1, DAAM1, DAGLB, DAO, DAPP1, DAZAP1,
DBN1, DBP, DCAF11, DCAF5, DCAF7, DCAF8, DCK, DCTPP1, DCUN1D3, DDAH2, DDIT3, DDOST, DDX21, DDX23, DDX28, DDX31, DDX39A, DDX47, DDX56, DEDD2, DEF6, DEF8, DEGS1, DENND10, DENND1A,
DENND2C, DENND6A, DEPDC1B, DERL1, DERL2, DGAT1, DGCR2, DGCR8, DGUOK, DHDH, DHODH, DIDO1, DISP2, DLG4, DLST, DLX1, DMAP1, DMKN, DNAAF10, DNAAF19, DNAJA3, DNAJA4, DNAJB11, DNAJB2, DNAJB3P,
DNAJB6, DNAJC10, DNAJC13, DNAJC16, DNAJC19, DNAJC8, DNM2, DOCK8, DOHH, DOK2, DOK3, DONSON, DR1, DRC10, DROSHA, DSTN, DSTYK, DTWD1, DTYMK, DUS2, DUS3L, DUSP10, DUSP28, DUSP3, DUSP6,
DYNC2I1, DYNC2I2, DYNLT2B, DYNLT4, E2F1, E2F8, E4F1, EAF1, EBNA1BP2, EBP, ECE1, ECT2, EDEM3, EEF2, EFCAB8, EFHD2, EFTUD2, EGFL8, EGR3, EHBP1L1, EIF2AK1, EIF3B, EIF3I, EIF4EBP1, EIF4G1,
EIF5B, EIF6, ELAVL1, ELF1, ELMO2, ELP2, ELP5, EMC10, EMC9, EML3, EMP3, ENKD1, ENTR1, EP400, EPN1, EPOR, ERBB3, ERBIN, ERLN, ERMAP, ERO1A, ESPNL, ESRRA, ESYT1, EVI5,
EXD1, EXOC7, EXOSC1, F2, F2R, F8A1, FADD, FADS3, FAHD1, FAM110C, FAM117B, FAM131B, FAM161B, FAM169A, FAM3A, FAM53A, FAM76A, FAM76B, FAM89B, FARSA, FASTKD4, FBL, FBP2, FBXO3, FBXW11,
FBXW4, FBXW5, FBXW7, FCF1, FCGR3A, FECH, FEN1, FERMT3, FES, FEZ2, FFAR1, FGF2, FGF21, FGR, FHIP2A, FIBCD1, FIS1, FKBP1A, FKBP1B, FKBP8, FLI1, FLOT1, FOXH1, FRRS1, FTH1,
FURIN, FXN, FYB1, G3BP1, G6PC3, GABARAP, GABARAPL1, GABPB1, GADD45A, GADD45G, GALK1, GALNT1, GALNT7, GARIN5A, GAS2L1, GATA1, GATC, GBGT1, GCLM, GDE1, GDF5, GDF9, GDPGP1, GEMIN8, GFAP,
GFI1B, GFPT1, GFPT2, GGA1, GGCT, GGTA1P, GID8, GIN1, GINS4, GLIPR2, GLO1, GLRX, GLRX2, GLRX5, GLS, GLTPD2, GMDS, GNA11, GNA13, GNAT2, GNB1, GNGT2, GNL3L, GNPDA1, GNPTAB,
GOLGA7B, GOLT1A, GOLT1B, GOT1L1, GP1BA, GP5, GP9, GPATCH1, GPBAR1, GPBP1, GPCPD1, GPD1, GPR146, GPR183, GPS2, GPX1, GRAMD4, GRAP2, GRIN1, GRK5, GRK6, GRM6, GRN, GRSF1, GRTP1,
GSE1, GSK3A, GSTA4, GSTM5, GSTT4, GTF2B, GTF2E2, GTF2IRD2, GTF3C1, GTF3C4, GTF3C6, GTPBP2, GUCD1, GUSB, GYPA, GYPC, H1-1, H1-4, H1-8, H2AC20, H2AC21, H2BC21, H2BC6, H3C1, H3C6,
H4C1, H4C14, H4C16, H4C3, H4C4, H4C6, HACE1, HADH, HAGH, HAUS1, HAUS4, HAUS8, HAVCR2, HCFC2, HDAC6, HDAC7, HDDC3, HDLBP, HECTD1, HECTD3, HEMGN, HERC1, HFE, HIC1, HIGD1A,
HINT3, HIPK1, HIVEP1, HM13, HMBS, HMG20B, HMGB2, HMGXB3, HNMT, HNRNPF, HNRNPH1, HNRNPH3, HOOK2, HOXC6, HRH2, HSCB, HSP90AA1, HSPB9, HYAL2, HYCC1, IBA57, IBTK, ICAM2, ICAM4, ICAM5,
ICMT, ID1, IER3, IER5, IFI30, IFNGR1, IFNGR2, IFRD2, IFT172, IGFBP4, IGLL1, IKBKG, IL1B, IL1R2, IL1RAP, IL20RA, IL4, IL5RA, IL6, IL9R, IMPDH2, INAFM1, INF2, ING1, ING5,
INO80C, INSIG1, INTS6L, IQCE, IRAG2, IRAK2, IRF2, IRGM, IRGQ, ISCA1, ISCA2, ISG15, ISG20, IST1, ISY1, ITFG2, ITGA2B, ITGA4, ITGB2, ITGB3, ITGB7, ITM2A, ITM2B, ITPKC, IZUMO4,
JAK2, JOSD1, JPX, KAT2A, KAT2B, KAT6B, KATNAL2, KAZALD1, KBTBD3, KCNAB3, KCNK6, KCNN4, KCNQ1, KCTD11, KCTD13, KCTD14, KCTD6, KCTD7, KDM2B, KDM5A, KDM6A, KDM6B, KEL, KGD4, KIF23,
KISS1R, KLF1, KLF10, KLHL22, KLHL24, KLHL6, KLRA1P, KMT2E, KNL1, KRCC1, LAMTOR1, LAMTOR2, LAPTM4A, LAPTM5, LARP1, LARS1, LBR, LCMT2, LCT, LDHA, LEPROT, LGALS1, LGALS3BP, LGALS4, LGALS7,
LGMN, LGR5, LILRB3, LIMD2, LIPA, LMNA, LMO2, LONRF1, LPCAT2, LPIN2, LRIG2, LRP10, LRRC1, LRRC25, LRRC39, LRRC57, LRRC75A, LRRC8A, LRRFIP2, LRWD1, LSM7, LST1, LTB4R, LTC4S, LUZP1,
LY6G6F, LYL1, LYN, LYPD8, LYRM1, LYSMD1, MALAT1, MAN2A2, MAN2B1, MANBAL, MAP1LC3B, MAP1S, MAP2K2, MAP2K4, MAP3K1, MAP3K14, MAP3K6, MAPK14, MAPKAPK2, MARCHF6, MARS1, MAST1, MAT2B, MATN1, MBNL1,
MC1R, MCAM, MCPH1, MDC1, MDM2, ME2, MED14, MED17, MED6, MED7, MEF2A, MEF2D, MEGF9, MEPCE, METAP2, METTL3, METTL6, MFSD2B, MFSD6, MGAT1, MGAT4B, MGST2, MGST3, MIA2, MICAL1,
MICALL2, MICOS10, MIER3, MIMS2, MINDY1, MINK1, MIR132, MIR142, MIR146B, MIR21, MIR212, MIR98, MIS12, MKLN1, MLEC, MMAA, MMD, MMP28, MOB1A, MOB2, MOB3A, MOCS1, MON1B, MOSPD3, MOV10,
MPLKIP, MPP2, MPPE1, MPZL2, MROH1, MRPL1, MRPL11, MRPL15, MRPL20, MRPL34, MRPL38, MRPL52, MRPL9, MRPS18B, MRPS23, MRPS28, MS4A2, MS4A3, MSH5, MSH6, MSI2, MSMB, MST1, MST1R, MT1A,
MTA2, MTF1, MTF2, MTFR1, MTFR1L, MTFR2, MTHFD1L, MTHFR, MTMR12, MTMR2, MTO1, MUC13, MVD, MX2, MYBL2, MYC, MYCT1, MYH10, MYL12A, MYLIP, MYNN, MYO1A, MYO1C, MYO9B, N4BP2,
N4BP2L2, NAA38, NAAA, NAALADL1, NAB1, NAGA, NAIF1, NANOS2, NANP, NAP1L1, NAT9, NAV1, NCAPG2, NCKAP1, NCKIPSD, NCLN, NCOA4, NDEL1, NDST2, NDUFA13, NDUFA3, NDUFB9, NDUFS2, NDUFS5, NEAT1,
NEDD4, NEK8, NEURL1B, NEURL3, NFAM1, NFATC2IP, NFE2L2, NFKBIE, NFXL1, NFYA, NHERF4, NHLRC4, NIN, NINJ1, NINL, NIPBL, NIPSNAP2, NISCH, NKAIN3, NKIRAS2, NLGN2, NLRP10, NLRX1, NMRAL1, NOB1,
NOC3L, NOCT, NOLC1, NOMO1, NONO, NOP53, NOS3, NPC2, NPHP1, NPRL3, NQO2, NR1D2, NR1I3, NR2F1, NR4A2, NRAP, NRGN, NRM, NSMAF, NT5C, NT5C3A, NT5DC1, NT5DC3, NTN3, NUCB1,
NUDT19, NUDT22, NUMBL, NUP107, NUP88, NUPR1, NUSAP1, NUTF2, NXF1, NXPE2, NXPE4, OAF, OARD1, OAS3, OASL, OAZ1, OCEL1, OCIAD1, OCRL, OGFRL1, OIP5, OPRD1, OPTC, ORAI3, ORC2,
ORC5, ORMDL3, OSBPL2, OSBPL7, OSCAR, OSM, OSTM1, OTOS, OTUD5, OTUD6B, OXLD1, OXSR1, P2RX1, P2RX3, P2RX4, P2RX7, P4HB, PACC1, PACS2, PADI3, PAIP2, PAK6, PANK4, PAQR7, PAQR9,
PARD6B, PARL, PARN, PARP1, PARP16, PARVB, PATL1, PATZ1, PCDHGC5, PCK2, PCP2, PCYOX1L, PDCD4, PDCD6IP, PDE4A, PDE4DIP, PDE6B, PDE9A, PDGFB, PDIA2, PDIA3, PDK1, PDPK1, PDZD7, PELO,
PES1, PEX11A, PEX5, PF4, PFKL, PFKM, PFKP, PFN3, PGAM2, PGLS, PGM2L1, PGS1, PHETA1, PHETA2, PHF10, PHF13, PHF21B, PHF5A, PI16, PICALM, PIGL, PIGN, PIGQ, PIGV, PIK3CB,
PIK3R6, PILRA, PINX1, PIP5K1B, PITHD1, PITPNC1, PITRM1, PKD1L2, PKD1L3, PKD2L2, PKHD1L1, PKLR, PKM, PKN2, PLA2G10, PLA2G4A, PLA2G4C, PLAA, PLAGL2, PLCB3, PLCL2, PLD4, PLEK2, PLEKHA4, PLEKHA6,
PLEKHF2, PLEKHG3, PLEKHH3, PLEKHJ1, PLEKHO2, PLEKHS1, PLGRKT, PLIN3, PLN, PLPP5, PLSCR2, PLSCR3, PLVAP, PLXDC1, PMF1, PML, PMPCA, PNKP, PNN, PNO1, PNP, PNPO, PODXL, POFUT1, POGZ,
POLB, POLG, POLR2A, POLR3E, POLR3H, POLR3K, POM121, POP1, POPDC2, PPA1, PPAN, PPCDC, PPIF, PPIP5K2, PPM1A, PPM1D, PPM1G, PPOX, PPP1CB, PPP1R10, PPP1R13B, PPP1R15A, PPP1R15B, PPP1R37, PPP2R1B,
PPP2R5B, PPP3CB, PPP4R2, PPP6R2, PPY, PRCC, PRDM11, PRDX1, PRDX2, PRDX3, PRDX6, PRELID2, PRELID3B, PRG2, PRIMPOL, PRKAB1, PRKAG1, PRKAR1A, PRKCA, PRMT3, PRMT5, PROKR1, PROSER2, PRP4K, PRPF18,
PRR13, PRR14L, PRRC1, PRTN3, PRUNE1, PSAT1, PSEN2, PSKH1, PSMB8, PSMB9, PSMD4, PSME1, PSME3, PSMF1, PSPH, PTDSS2, PTGDR2, PTGER4, PTMA, PTP4A1, PTPA, PTPN6, PTPN7, PTPRE, PTPRJ,
PTPRS, PTPRVP, PTTG1IP, PUF60, PUM1, PUSL1, PYCR2, PYGO2, PYROXD2, QPCTL, R3HDM1, R3HDM4, RAB11A, RAB13, RAB14, RAB19, RAB21, RAB22A, RAB30, RAB35, RAB40C, RAB42, RAB4A, RAB5C, RAB8B,
RABEP2, RABEPK, RABGAP1L, RABGEF1, RABGGTA, RAC2, RAD23A, RAD23B, RAD51B, RAD54L, RALB, RALBP1, RANBP2, RAPGEF6, RARS1, RASAL1, RASGEF1C, RASGRP2, RASL11B, RASSF3, RBBP7, RBCK1, RBKS, RBM15B, RBM33,
RBM38, RBM39, RBM41, RBM43, RBMS2, RBP2, RCHY1, RCN1, RCSD1, REC8, RECQL, REEP6, REPS2, REXO2, RFC2, RFC5, RFESD, RGS1, RGS18, RHAG, RHBDD3, RHD, RHOG, RHOT2, RIDA,
RINT1, RIPOR1, RIPPLY1, RIPPLY3, RMDN3, RMND5A, RMND5B, RMRP, RNASE4, RNASE6, RNASEH2A, RNASEL, RND2, RNF121, RNF123, RNF13, RNF139, RNF145, RNF167, RNF181, RNF19A, RNF26, RNF40, RNGTT, RNPC3,
RNPS1, RNU11, ROGDI, ROM1, RPAIN, RPIA, RPL23A, RPL26, RPL36, RPL36A, RPL37A, RPL41, RPLP1, RPP25, RPP38, RPS15A, RPS26, RPUSD4, RRAGA, RSAD1, RSU1, RUMY1, RUNX3, RWDD3, RYBP,
S100A4, S100Z, S1PR1, S1PR4, SACM1L, SAMD14, SAMSN1, SAP25, SAPCD1, SAPCD2, SART1, SASS6, SBNO2, SCAMP4, SCARB1, SCARB2, SCARNA13, SCD5, SCN11A, SCNM1, SCRIB, SCRN1, SCRN3, SCRT1, SCYL2,
SDC1, SDE2, SDHAF2, SDHD, SEC11C, SEC14L1, SEC14L2, SEC23IP, SEC24A, SEH1L, SELENBP1, SELENOI, SELENOM, SEMA4F, SENP1, SENP5, SENP8, SEPTIN1, SEPTIN2, SEPTIN8, SERBP1, SERINC1, SERINC3, SESN2, SF3A1,
SF3A2, SF3B1, SFT2D2, SFXN3, SFXN5, SGCA, SGF29, SGIP1, SGSH, SH2B3, SH3BP1, SH3GLB1, SH3KBP1, SH3TC2, SH3YL1, SHANK3, SHBG, SHMT2, SHQ1, SIGLEC5, SIK3, SIKE1, SIMC1, SIN3A, SIPA1,
SIRAL1, SIVA1, SKIL, SLC12A4, SLC12A6, SLC16A10, SLC16A13, SLC17A4, SLC18A2, SLC1A4, SLC1A5, SLC22A15, SLC22A20P, SLC22A23, SLC22A3, SLC22A4, SLC25A1, SLC25A11, SLC25A21, SLC25A25, SLC25A28, SLC25A38, SLC25A43, SLC25A51, SLC26A1,
SLC26A11, SLC2A6, SLC2A9, SLC30A10, SLC30A9, SLC34A3, SLC35B1, SLC35E2A, SLC35E4, SLC37A1, SLC37A3, SLC38A12, SLC38A5, SLC39A2, SLC39A6, SLC39A8, SLC40A1, SLC43A1, SLC43A3, SLC44A1, SLC46A3, SLC48A1, SLC4A1, SLC51A, SLC52A3,
SLC66A2, SLC6A3, SLC6A9, SLC7A1, SLC7A5, SLC9A1, SLF2, SLFN5, SLIRP, SLK, SLX4, SMAD3, SMAP1, SMAP2, SMARCC1, SMCR8, SMG5, SMG6, SMG8, SMG9, SMIM1, SMIM13, SMIM3, SMIM5, SMPD1,
SMPD5, SMS, SMTNL1, SMU1, SMYD1, SNAP23, SNCA, SNHG10, SNHG12, SNORA16A, SNORA44, SNORA61, SNORD12, SNORD37, SNORD57, SNORD99, SNRNP40, SNRPD2, SNRPD3, SNTB2, SNX14, SNX21, SNX22, SNX32, SNX9,
SOAT2, SOCS7, SOWAHA, SP2, SP4, SPATA25, SPEF1, SPG21, SPHK1, SPI1, SPINK4, SPIRE2, SPN, SPON2, SPOPL, SPPL2B, SPR, SPRY4, SPRYD3, SPRYD4, SPSB2, SPTA1, SPTB, SPTSSA, SPTY2D1,
SRD5A3, SREBF2, SREK1IP1, SRGAP2, SRGN, SRR, SRRM1, SRSF1, SRSF4, SRSF5, SSBP2, SSR1, SSR2, SSRP1, SSX2IP, ST3GAL1, ST3GAL2, ST3GAL4, ST3GAL5, ST7L, STAB1, STAB2, STARD10, STAT5A, STAT5B,
STAU1, STIM1, STK10, STK11, STK25, STOM, STX11, STX17, STX1A, STX2, STX4, SUN1, SUSD1, SYNE3, SYT11, SYVN1, TAB1, TACC3, TACO1, TAF12, TAF1C, TALDO1, TANGO2, TAOK3, TAP1,
TAPBPL, TATDN1, TATDN2, TBC1D1, TBC1D13, TBC1D15, TBC1D22B, TBC1D24, TBCA, TBCCD1, TBL1XR1, TBL3, TBXAS1, TCEANC, TCIRG1, TCP11L1, TCP11L2, TDRD9, TEAD3, TEC, TEF, TESMIN, TESPA1, TFG, TFR2,
TFRC, THAP1, THAP4, THAP6, THEM6, THRA, THTPA, THUMPD2, THY1, TIAM1, TICAM1, TIFA, TIGD3, TIGIT, TIMM8B, TINAGL1, TIPIN, TIRAP, TLCD4, TLCD5, TLK1, TLNRD1, TM2D2, TM6SF2, TM9SF3,
TM9SF4, TMC6, TMC8, TMED1, TMEM120B, TMEM123, TMEM127, TMEM129, TMEM135, TMEM144, TMEM14C, TMEM150A, TMEM150B, TMEM179B, TMEM198, TMEM202, TMEM210, TMEM217, TMEM221, TMEM223, TMEM234, TMEM258, TMEM278, TMEM86B, TMEM88,
TMEM95, TMOD1, TMOD3, TMPRSS9, TMUB1, TMX1, TNFAIP2, TNFRSF14, TNIP1, TNIP2, TNK2, TNKS, TNNC1, TNNI3, TOLLIP, TOM1, TOMM20L, TOMM70, TOP3A, TOP3B, TPCN1, TPRKB, TRA2B, TRAF5, TRAPPC9,
TREML1, TREML2, TRIAP1, TRIM10, TRIM15, TRIM16, TRIM44, TRIM56, TRIM58, TRIM59, TRIM8, TRIP13, TRMT13, TRPC2, TRPM2, TRPT1, TRPV2, TRUB1, TSPAN32, TSPAN5, TSPAN8, TSPO2, TSPYL3, TSSK6, TTC12,
TTC39A, TTPAL, TUBA4A, TUBB3, TUBB4B, TUBGCP5, TUT4, TVP23B, TXLNG, TXN2, TXNDC11, TXNIP, TXNRD2, U2AF1, UBA52, UBA7, UBASH3A, UBE2F, UBE2L6, UBE2O, UBE2Q1, UBE2R2, UBL3, UBLCP1, UBN2,
UBQLN4, UBR1, UBXN11, UBXN2B, UBXN4, UFSP2, UGCG, UGP2, UIMC1, UNC119, UNC13D, UNC45A, UNC93B1, UPF2, UQCRQ, UROD, USB1, USP14, USP15, USP18, USP2, USP33, USP39, USP4, USP46,
USP49, USP7, USP9X, UTP6, UTRN, VAMP2, VAMP8, VARS1, VAT1, VCL, VCPIP1, VEGFB, VILL, VIM, VPREB1, VPS37B, VRK2, VTI1B, VWA8, WAPL, WASF2, WBP2, WBP4, WDR13, WDR55,
WDR74, WDR83, WDR93, WDSUB1, WIPF1, WIPI1, WNK4, WRAP53, WRN, WWP2, XPO7, XPOT, XRCC2, XRN2, YBX3, YKT6, YLPM1, YPEL3, YPEL4, YTHDF2, YWHAZ, ZBTB1, ZBTB12, ZBTB17, ZBTB18,
ZBTB24, ZBTB25, ZBTB37, ZBTB39, ZBTB48, ZBTB5, ZBTB7A, ZC3H10, ZC3H13, ZC3H3, ZC3H4, ZC3HAV1, ZCCHC12, ZCCHC17, ZDHHC14, ZDHHC16, ZEB2, ZFAND4, ZFP1, ZFP28, ZFP69, ZFYVE26, ZFYVE27, ZMYND11, ZNF106,
ZNHIT6, ZRANB2, ZRANB3, ZRSR2P1, ZZZ3
